# urate transport

Organism: Mus musculus
Source: Gene Ontology annotations
Aspect: biological process
Evidence codes: IBA biological aspect of ancestor; IDA direct assay; IEA electronic annotation; IMP mutant phenotype; ISO sequence orthology; ISS sequence or structural similarity

The directed movement of urate into, out of or within a cell, or between cells, by means of some agent such as a transporter or pore.

Genes annotated directly (9):
- Abcc4 (ATP-binding cassette, sub-family C member 4): involved in, ISS; IEA; ISO
- Slc17a3 (solute carrier family 17 (sodium phosphate), member 3): involved in, ISS; ISO
- Slc29a2 (solute carrier family 29 (nucleoside transporters), member 2): involved in, ISS; IEA; ISO
- Slc2a9 (solute carrier family 2 (facilitated glucose transporter), member 9): involved in, IDA PMID:19587147; IMP PMID:25100214; IDA (occurs in plasma membrane) PMID:18842065; ISO
- Slc17a1 (solute carrier family 17 (sodium phosphate), member 1): involved in, ISS; IBA; IEA; ISO
- Slc22a13 (solute carrier family 22 (organic cation transporter), member 13): involved in, ISO
- Abcg2 (ATP binding cassette subfamily G member 2 (Junior blood group)): involved in, ISO
- Umod (uromodulin): acts upstream of or within, IMP PMID:29357410
- Slc22a12 (solute carrier family 22 (organic anion/cation transporter), member 12): acts upstream of or within, IDA PMID:14747372 | involved in, IDA PMID:14747372; ISO

Genes annotated directly: involved in, IEA (6):
- Slc17a2 (solute carrier family 17 (sodium phosphate), member 2)
- Slc23a1 (solute carrier family 23 (nucleobase transporters), member 1)
- Slc17a4 (solute carrier family 17 (sodium phosphate), member 4)
- Slc52a2 (solute carrier protein 52, member 2)
- Slc29a3 (solute carrier family 29 (nucleoside transporters), member 3)
- Abcg3 (ATP binding cassette subfamily G member 3)

Shown not to apply (1):
- Slc22a13 : involved in, IDA PMID:35144162

Identifier: GO:0015747
Synonyms: urate transmembrane transport; uric acid transport
Parent terms: is a nitrogen compound transport
